microRNA set: Myocytes Cardiac
Species: Homo sapiens
Database: miEAA, miRWalk Organs mature

microRNAs (13):
hsa-miR-1-3p hsa-miR-126-3p hsa-miR-133a-3p hsa-miR-133b hsa-miR-150-5p hsa-miR-208a-3p hsa-miR-21-5p hsa-miR-223-3p hsa-miR-27a-3p hsa-miR-320a-3p hsa-miR-499a-5p hsa-miR-499b-5p hsa-miR-9-5p
